# Joubert syndrome with Jeune asphyxiating thoracic dystrophy ORPHA:397715

Organism: Homo sapiens
Source: Enrichr library Orphanet Augmented 2021
Set type: genes associated with a disease
Resource: http://www.orphadata.org/

Genes (100):
- AFG2A (AAA ATPase AFG2A)
- AKAP9 (A-kinase anchoring protein 9)
- ALMS1 (ALMS1 centrosome and basal body associated protein)
- ANKRD26 (ankyrin repeat domain 26)
- ANKRD36 (ankyrin repeat domain 36)
- ANKRD36B (ankyrin repeat domain 36B)
- ANKRD36C (ankyrin repeat domain 36C)
- AQR (aquarius intron-binding spliceosomal factor)
- ARID2 (AT-rich interaction domain 2)
- ARID4B (AT-rich interaction domain 4B)
- ASH1L (ASH1 like histone lysine methyltransferase)
- ATAD2B (ATPase family AAA domain containing 2B)
- ATAD5 (ATPase family AAA domain containing 5)
- ATRX (ATRX chromatin remodeler)
- BCLAF1 (BCL2 associated transcription factor 1)
- BDP1 (BDP1 general transcription factor IIIB subunit)
- BPTF (bromodomain PHD finger transcription factor)
- CASP8AP2 (caspase 8 associated protein 2)
- CCAR1 (cell division cycle and apoptosis regulator 1)
- CCDC171 (coiled-coil domain containing 171)
- CCDC18 (coiled-coil domain containing 18)
- CCDC66 (coiled-coil domain containing 66)
- CCP110 (centriolar coiled-coil protein 110)
- CDKAL1 (CDKAL1 threonylcarbamoyladenosine tRNA methylthiotransferase)
- CENPC (centromere protein C)
- CEP128 (centrosomal protein 128)
- CEP135 (centrosomal protein 135)
- CEP152 (centrosomal protein 152)
- CEP162 (centrosomal protein 162)
- CEP192 (centrosomal protein 192)
- CEP290 (centrosomal protein 290)
- CEP295 (centrosomal protein 295)
- CEP350 (centrosomal protein 350)
- CEP83 (centrosomal protein 83)
- CEP97 (centrosomal protein 97)
- CHD9 (chromodomain helicase DNA binding protein 9)
- CSPP1 (centrosome and spindle pole associated protein 1)
- CWF19L2 (CWF19 like cell cycle control factor 2)
- ERCC6L2 (ERCC excision repair 6 like 2)
- FANCM (FA complementation group M)
- GAPVD1 (GTPase activating protein and VPS9 domains 1)
- HELZ (helicase with zinc finger)
- ICE2 (interactor of little elongation complex ELL subunit 2)
- KIAA0586 (KIAA0586)
- KIAA1328 (KIAA1328)
- KIF27 (kinesin family member 27)
- KPNA5 (karyopherin subunit alpha 5)
- KRIT1 (KRIT1 ankyrin repeat containing)
- LCLAT1 (lysocardiolipin acyltransferase 1)
- LIN54 (lin-54 DREAM MuvB core complex component)
- MCPH1 (microcephalin 1)
- MGA (MAX dimerization protein MGA)
- MIPOL1 (mirror-image polydactyly 1)
- MMS22L (MMS22 like, DNA repair protein)
- MPHOSPH9 (M-phase phosphoprotein 9)
- N4BP2 (NEDD4 binding protein 2)
- NAA25 (N-alpha-acetyltransferase 25, NatB auxiliary subunit)
- NEK1 (NIMA related kinase 1)
- NEMF (nuclear export mediator factor)
- NIPBL (NIPBL cohesin loading factor)
- NPAT (nuclear protein, coactivator of histone transcription)
- PARGP1 (PARG pseudogene 1)
- PCM1 (pericentriolar material 1)
- PDS5B (PDS5 cohesin associated factor B)
- PHF3 (PHD finger protein 3)
- PHIP (PHIP subunit of CUL4-Ring ligase complex)
- PPIP5K2 (diphosphoinositol pentakisphosphate kinase 2)
- PUS7L (pseudouridine synthase 7 like)
- RBM28 (RNA binding motif protein 28)
- RIF1 (replication timing regulatory factor 1)
- RO60 (Ro60, Y RNA binding protein)
- RPAP2 (RNA polymerase II associated protein 2)
- RSF1 (remodeling and spacing factor 1)
- SBNO1 (strawberry notch homolog 1)
- SCAF11 (SR-related CTD associated factor 11)
- SHPRH (SNF2 histone linker PHD RING helicase)
- SMC5 (structural maintenance of chromosomes 5)
- SPICE1 (spindle and centriole associated protein 1)
- SREK1 (splicing regulatory glutamic acid and lysine rich protein 1)
- STXBP4 (syntaxin binding protein 4)
- TBC1D31 (TBC1 domain family member 31)
- TBC1D32 (TBC1 domain family member 32)
- TEX9 (testis expressed 9)
- THOC2 (THO complex subunit 2)
- TPR (translocated promoter region, nuclear basket protein)
- TRIP11 (thyroid hormone receptor interactor 11)
- U2SURP (U2 snRNP associated SURP domain containing)
- UBR1 (ubiquitin protein ligase E3 component n-recognin 1)
- USP34 (ubiquitin specific peptidase 34)
- USP37 (ubiquitin specific peptidase 37)
- VPS13B (vacuolar protein sorting 13 homolog B)
- WDPCP (WD repeat containing planar cell polarity effector)
- ZGRF1 (zinc finger GRF-type containing 1)
- ZNF292 (zinc finger protein 292)
- ZNF451 (zinc finger protein 451)
- ZNF480 (zinc finger protein 480)
- ZNF519 (zinc finger protein 519)
- ZNF638 (zinc finger protein 638)
- ZNF644 (zinc finger protein 644)
- ZRANB3 (zinc finger RANBP2-type containing 3)
